# pharyngeal muscle cell

Organism: Caenorhabditis elegans
Source: WormBase anatomy annotations
Further genes annotated only to more specific terms: 903

type of cells that make up muscle layers in the pharynx.

Genes expressed here (289):
- nhr-40: WBPaper00028428
- trpa-1: WBPaper00029313
- magu-2: WBPaper00059621
- K08D12.3: WBPaper00044833
- tph-1: WBPaper00031671
- oga-1: WBPaper00036418
- gpb-2: WBPaper00004687
- akt-1: WBPaper00003173
- sma-6: WBPaper00003400; WBPaper00005021
- nkat-3: WBPaper00046333
- jph-1: WBPaper00005480; WBPaper00061313
- kin-18: WBPaper00005033
- F40E10.5: enriched, WBPaper00037950; WBPaper00051245
- rsbp-1: WBPaper00035489; WBPaper00038444
- asps-1: WBPaper00038444
- act-4: uncertain, WBPaper00001850
- hsf-1: WBPaper00060830
- djr-1.2: WBPaper00041086
- egl-44: WBPaper00004624
- pck-2: WBPaper00059520
- dys-1: WBPaper00003395
- frpr-4: WBPaper00048822
- nhr-154: WBPaper00036257
- epg-3 (Ectopic P granules protein 3;Transmembrane protein 49): WBPaper00036384 | enriched, WBPaper00037950; WBPaper00065841
- vps-36: WBPaper00049318
- uig-1: WBPaper00026657
- hsp-16.41: WBPaper00001340
- yap-1 (Yes-associated protein homolog 1): WBPaper00041976
- gsa-1: WBPaper00002824; WBPaper00002864
- arf-1: WBPaper00024631
- srb-16: WBPaper00051449
- mtm-1 (Phosphatidylinositol-3,5-bisphosphate 3-phosphatase mtm-1): WBPaper00035284
- pnc-1: WBPaper00035288 | enriched, WBPaper00065841
- anmt-3 (Nicotinamide N-methyltransferase-like): WBPaper00031003 | enriched, WBPaper00065841
- rgs-2: WBPaper00004281
- mif-3: WBPaper00005003
- ant-1.2 (ADP/ATP translocase): WBPaper00031899 | enriched, WBPaper00065841
- miro-1: WBPaper00049422
- epg-4 (Ectopic P granules protein 4): WBPaper00036384
- gcy-35 (Guanylate cyclase domain-containing protein;Soluble guanylate cyclase gcy-35): WBPaper00024211
- aqp-8: WBPaper00041981
- unc-120: WBPaper00053557 | enriched, WBPaper00065841
- ife-4 (Eukaryotic translation initiation factor 4E-4): WBPaper00024654
- sulp-7: WBPaper00025075
- rcan-1: WBPaper00050471
- kin-29: WBPaper00025090
- pezo-1: WBPaper00062438
- ergi-3: WBPaper00027104
- cca-1: WBPaper00025210
- ifb-1: WBPaper00006428 | enriched, WBPaper00065841
- nas-32 (Zinc metalloproteinase nas-32): WBPaper00035910 | enriched, WBPaper00065841
- vps-25: WBPaper00049318
- amx-2: WBPaper00050796
- anoh-1: WBPaper00046916
- sea-2: WBPaper00029109; WBPaper00038300
- igcm-3: WBPaper00033047
- mig-18: WBPaper00036040
- arf-5: WBPaper00024631
- daf-12: WBPaper00004181
- obr-3: WBPaper00004823
- D2007.1: WBPaper00036040 | enriched, WBPaper00037950
- ubc-25: WBPaper00005882
- hen-1: WBPaper00005300
- trxr-1 (Thioredoxin reductase 1;thioredoxin-disulfide reductase): WBPaper00037973
- src-1: partial, WBPaper00005681
- daf-7: WBPaper00050499
- pkn-1: WBPaper00038084
- nlr-1: WBPaper00037763
- tig-2: WBPaper00025141
- mboa-7: WBPaper00031342
- ric-3: WBPaper00005151
- exc-7: WBPaper00058767
- zig-8: WBPaper00005064
- islo-1: WBPaper00035538
- glc-1: WBPaper00040740
- lim-9: WBPaper00030924
- rsu-1 (Ras suppressor protein 1): WBPaper00049718
- unc-50: WBPaper00031010
- clh-6: WBPaper00004423
- cwn-2: WBPaper00035405
- epg-5 (Ectopic P granules protein 5): WBPaper00036384
- ifa-1: WBPaper00004761 | enriched, WBPaper00051245; WBPaper00065841
- ncr-1 (NPC intracellular cholesterol transporter 1 homolog 1): WBPaper00024550
- sph-1: WBPaper00027627
- unc-2: partial, WBPaper00006005
- unc-68: WBPaper00002749; WBPaper00005595 | partial, WBPaper00003239
- ags-3 (Activator of G protein signaling;TPR_REGION domain-containing protein;Tetratricopeptide repeat protein 28): WBPaper00040078
- lev-11 (Levamisole resistant protein 11;Tropomyosin;Tropomyosin isoforms a/b/d/f;Tropomyosin isoforms c/e): WBPaper00002237
- B0495.9: partial, WBPaper00005281
- unc-94: WBPaper00032351
- dlc-2: WBPaper00039784
- smf-1: WBPaper00035485
- hsp-90: WBPaper00040286
- vav-1: WBPaper00026850
- D2096.6: WBPaper00042274
- npr-15: WBPaper00040457
- acs-2: WBPaper00026800
- cki-1: WBPaper00003201
- nrfl-1: WBPaper00055646
- csk-1: WBPaper00032904 | partial, WBPaper00005681
- selt-1.1 (Thioredoxin reductase-like selenoprotein T homolog selt-1.1): WBPaper00051003
- hst-3.1: WBPaper00045532
- alp-1: WBPaper00026945
- egl-30: WBPaper00003742
- daf-28: WBPaper00005807
- ctl-3: WBPaper00006515
- mkk-4: WBPaper00005033
- tba-2: partial, WBPaper00001859
- gap-2: WBPaper00003085
- ZK792.7: WBPaper00031003
- ketn-1 (Kettin homolog): WBPaper00003940 | enriched, WBPaper00065841
- atg-16.1: WBPaper00044410
- cdh-4: WBPaper00031584
- pcbd-1 (Putative pterin-4-alpha-carbinolamine dehydratase): WBPaper00044605
- ddo-2: WBPaper00040844
- phaf-1: WBPaper00066888
- chn-1: WBPaper00024334
- lis-1: WBPaper00029200
- nhx-8: WBPaper00005421
- rep-1: WBPaper00032402
- npr-1: partial, WBPaper00005512
- gpa-2: partial, WBPaper00024365
- nas-6: WBPaper00035910; WBPaper00066305
- clp-1: WBPaper00040962
- rig-1: WBPaper00033047
- tni-4: WBPaper00006358; WBPaper00025009 | enriched, WBPaper00037950; WBPaper00065841
- unc-103: WBPaper00024345
- rab-6.2: WBPaper00040563; WBPaper00042474
- sms-1: WBPaper00050246
- lim-8: WBPaper00030924 | enriched, WBPaper00065841
- igcm-1 (B-cell receptor CD22-like): WBPaper00033047 | enriched, WBPaper00051245
- frh-1: WBPaper00028282
- marc-3: partial, WBPaper00025169
- ufd-2: WBPaper00024334
- cgt-1: WBPaper00032934
- nra-2: WBPaper00034730
- gpa-9: WBPaper00003465
- unc-52: WBPaper00003715 | enriched, WBPaper00037950; WBPaper00065841
- unc-36: WBPaper00027747
- nra-4: WBPaper00034730
- daf-15: WBPaper00024450
- exc-4: WBPaper00006263
- T12D8.9: WBPaper00031003 | enriched, WBPaper00065841
- scpl-1: WBPaper00031595
- sms-5 (Sphingomyelin synthase-related 2): WBPaper00057293 | enriched, WBPaper00065841
- gop-1: WBPaper00051130
- gcy-11: WBPaper00027174
- asd-2: WBPaper00031471
- pept-2 (Peptide transporter family 2): WBPaper00006186
- sti-1: WBPaper00033208
- tat-3: WBPaper00031317; WBPaper00032240 | enriched, WBPaper00065841
- akt-2: WBPaper00003173
- alkb-8: WBPaper00055476
- vps-50: uncertain, WBPaper00049339
- unc-23 (BAG domain-containing protein): WBPaper00045536
- ced-1: WBPaper00004503
- kqt-1: WBPaper00025059
- drr-2 (RRM domain-containing protein): WBPaper00036246
- tomm-40: WBPaper00038075
- dyb-1: WBPaper00004614
- cyp-33E2: WBPaper00038127
- tsct-1: WBPaper00029055
- gtl-2: WBPaper00031896
- daf-5: WBPaper00006425
- src-2: WBPaper00005681 | enriched, WBPaper00065841
- peb-1: WBPaper00004526
- ola-1: WBPaper00064143
- pink-1: WBPaper00032949; WBPaper00044287
- srh-269: WBPaper00053510
- dylt-3: WBPaper00039784
- phf-5: WBPaper00005466
- sel-7: WBPaper00033452
- abu-14: WBPaper00024440; WBPaper00045960
- epg-8: WBPaper00037833
- mnk-1 (MAP kinase-interacting serine/threonine-protein kinase mnk-1): WBPaper00046636
- gpa-12: WBPaper00005783
- lat-1 (Latrophilin-like protein 1): WBPaper00024348
- eat-17: WBPaper00042474
- ncx-8: WBPaper00043925 | enriched, WBPaper00065841
- angl-1: WBPaper00050558
- gpn-1: enriched, WBPaper00065841 | uncertain, WBPaper00028754
- exc-5: WBPaper00004746
- unc-22: WBPaper00051125 | enriched, WBPaper00065841
- rab-14: WBPaper00037661
- srlf-3: WBPaper00027104 | enriched, WBPaper00065841
- unc-27: WBPaper00025009
- tomm-70 (Mitochondrial import receptor subunit tomm-70): WBPaper00042465
- epg-7: WBPaper00042170
- abtm-1: uncertain, WBPaper00038292
- oxa-1: WBPaper00044767
- mob-4 (MOB-like protein phocein): WBPaper00061830
- cam-1: partial, WBPaper00003851
- ctn-1: WBPaper00036762; WBPaper00037625
- unc-51: WBPaper00002050
- gas-1: WBPaper00004719
- dre-1: WBPaper00029151; WBPaper00036040
- gnrr-1: WBPaper00028848
- num-1: WBPaper00004638
- puf-8: WBPaper00028346
- eva-1: WBPaper00031043; WBPaper00038444
- F41C3.8: WBPaper00005281 | enriched, WBPaper00065841
- aakg-3: WBPaper00031003
- hrpu-2: WBPaper00053447
- nhx-5: WBPaper00049870
- bbln-1: WBPaper00036040
- vps-22: WBPaper00049318
- trak-1: WBPaper00031987
- ubq-1: uncertain, WBPaper00001535
- npr-22: WBPaper00049336 | enriched, WBPaper00065841
- M03D4.4: WBPaper00024440 | enriched, WBPaper00065841
- abts-1 (Anion exchange protein): WBPaper00038249
- fdgt-1: WBPaper00042558
- Y82E9BR.3: WBPaper00055359
- lit-1: WBPaper00024630; WBPaper00036466
- acs-4: WBPaper00031914; WBPaper00031915
- atg-16.2: WBPaper00044410
- aho-3: WBPaper00040997
- lin-42 (PAS domain-containing protein;Period protein homolog lin-42): WBPaper00040467
- ncx-2: WBPaper00043925
- tcl-2: WBPaper00005832
- edc-3: WBPaper00055343
- mdl-1: partial, WBPaper00003190
- gar-3: WBPaper00024250; WBPaper00044110
- unc-89: WBPaper00002411; WBPaper00024436 | enriched, WBPaper00065841
- myo-2: WBPaper00002011; WBPaper00002070 | enriched, WBPaper00037950; WBPaper00065841
- pqn-35 (Prion-like-(Q/N-rich) domain-bearing protein 25): WBPaper00005281 | enriched, WBPaper00065841
- drp-1: WBPaper00003790
- sca-1: WBPaper00004551; WBPaper00004979
- unc-96: WBPaper00027703 | enriched, WBPaper00065841
- abu-11: WBPaper00045960 | enriched, WBPaper00037950
- pxl-1 (Paxillin homolog 1): WBPaper00038481 | partial, WBPaper00038481
- tpk-1: WBPaper00024553
- crt-1: WBPaper00030877
- flp-5: WBPaper00024197; WBPaper00050713
- unc-73: WBPaper00026785
- pcm-1: WBPaper00032321
- flp-15: uncertain, WBPaper00024197
- cgt-3: WBPaper00032934 | enriched, WBPaper00065841
- rig-4: WBPaper00033047
- fntb-1 (Protein farnesyltransferase subunit beta): WBPaper00049708
- vem-1: uncertain, WBPaper00024484
- mlc-2: WBPaper00003259
- acr-7: WBPaper00042091 | enriched, WBPaper00065841
- C01B10.3: WBPaper00027104 | enriched, WBPaper00065841
- cpi-2: WBPaper00027761
- fhod-1: WBPaper00041258
- tbc-2: WBPaper00034674
- ceh-22: WBPaper00005167; WBPaper00006411 | enriched, WBPaper00037950; WBPaper00065841
- eat-16: WBPaper00003592
- sma-1: WBPaper00040002 | enriched, WBPaper00037950
- aakb-1: WBPaper00044832
- epg-9: WBPaper00041409
- hut-1: WBPaper00032977
- kcc-1: WBPaper00035082
- fre-1: WBPaper00006128
- unc-45: WBPaper00003423; WBPaper00003891
- ilcr-2: WBPaper00050664
- cdc-25.4: WBPaper00050301
- elo-2: WBPaper00005728
- lam-3: WBPaper00006014 | enriched, WBPaper00065841
- arf-6: WBPaper00024631
- ver-3: WBPaper00005430
- unc-15: WBPaper00001014
- mek-1: WBPaper00004381
- cfz-2: uncertain, WBPaper00028754
- mir-1: WBPaper00031913
- ncx-10: WBPaper00043925 | enriched, WBPaper00065841
- fli-1 (Protein flightless-1 homolog): WBPaper00030927; WBPaper00031889
- slo-2: uncertain, WBPaper00004344
- nhr-1: WBPaper00066710
- trim-21: WBPaper00064325
- manf-1: WBPaper00055101
- unc-87: WBPaper00002036
- dig-1: WBPaper00028377
- aak-2: WBPaper00032396
- ser-1: WBPaper00006180; WBPaper00025145; WBPaper00028900
- mlc-1: WBPaper00003259; WBPaper00031003
- sma-3: WBPaper00046090
- pak-1: WBPaper00003060
- atg-13 (Autophagy-related protein 13 homolog): WBPaper00005281; WBPaper00033109
- ari-1.1: partial, WBPaper00027075
- exp-2: WBPaper00003840
- egl-19: WBPaper00065588
- ucp-4: WBPaper00050158
- mgl-2: uncertain, WBPaper00046658
- F23H11.5: WBPaper00004823
- bath-42: WBPaper00032915
- set-18: WBPaper00031003; WBPaper00053790 | enriched, WBPaper00065841
- goa-1: WBPaper00002141

Genes expressed here: enriched, WBPaper00065841 (353):
hsp-17, ncam-1, nhr-2, gpx-5, ZK669.2, C45G9.6, M60.7, F38E1.10, W06H8.2, phg-1, R03E9.7, C07D10.1, ttr-29, B0218.5, wrt-1, Y55D5A.4, F53B3.3, idpp-10, lact-7, Y43F8B.1, fbxl-4, trhr-1, kel-20, R102.7, suco-1,
fbxa-71, W10C8.6, cex-2, fipr-2, nhr-231, F32A5.4, ikb-1, ZC455.1, ergi-1, cest-28, adh-1, sptl-2, mxt-1, M05D6.10, cyp-25A2, hsp-16.20, madf-5, pha-4, C18E9.9, idpp-14, F36F2.1, nex-2, C18H2.2, C14B9.2, idpp-16,
clec-89, Y39B6A.5, F38H4.3, ZK384.7, ttc-36, F55A4.7, T25G12.11, uda-1, Y7A5A.11, ZK792.4, F09B12.7, nhr-213, lat-2, K10D3.4, T19E7.6, ugt-2, gst-27, C34E11.2, ugt-57, nhr-117, F58E6.4, F41G3.3, nas-8, cdc-50.B, srr-3,
F09C6.3, tsp-15, C04A2.15, acl-11, cyp-13A2, pqn-36, srt-30, Y41C4A.11, cdh-9, F46C5.2, fipr-1, cth-2, F35G2.1, C50B8.5, ZC317.2, cpi-1, nhr-170, F49B2.6, F09F7.6, F59B10.3, C51E3.9, C37C3.12, pqn-31, sel-15, C01G10.4,
W03G9.10, Y38H6C.23, ttr-27, T05C1.1, C53B7.3, nhr-112, chw-1, F11E6.8, pyc-1, elt-4, T27E4.5, K06A9.2, F41H10.5, tat-2, B0393.9, C02B8.12, idpp-11, piit-1, fipr-10, lem-3, F40G12.2, idpp-15, sssh-1, dpyd-1, aat-5,
F09F9.1, lgc-11, cyp-34A5, abf-5, C38C3.4, tmd-2, C45B11.6, R08F11.4, F09C6.13, Y116A8B.4, gst-44, Y73F4A.2, faah-1, F43D2.6, F28B4.4, F54D5.15, C30G12.1, spi-2, dex-1, F54D1.6, Y73B6A.3, C45E5.3, F48F5.6, igeg-2, F53A9.9,
ttr-33, gon-2, ZK1290.14, pqn-74, nhr-260, cal-1, prk-1, ZC334.7, ttr-26, F55D12.5, csq-1, C05C12.4, nas-25, linc-46, H37A05.4, gst-8, ZK622.4, F56C9.8, F26F2.8, eyg-1, ZC116.5, rtkn-1, F10G8.8, enpp-1, idpa-1,
fipr-3, W05F2.4, fipr-9, nhr-8, ZK809.8, M05D6.1, oac-50, Y50E8A.5, F41E6.15, M01H9.2, F16F9.1, pgp-9, F47G9.4, ZC449.5, T09F5.12, W02A2.9, C02G6.3, lido-17, F17C11.12, F49E10.4, gtr-1, cyp-35C1, W03F8.6, vamp-8, srh-77,
cpg-18, fbxb-72, Y58A7A.3, npr-41, tnt-3, htrl-1, strm-1, mrps-6, abf-6, marg-1, spin-2, K07A12.8, adss-1, ZK863.8, glb-6, tag-243, W09C2.7, K07E8.6, fipr-5, kin-9, ent-4, txt-5, C47E8.9, twk-32, itr-1,
C27A2.12, F40F9.10, ttr-28, lbp-5, F18G5.5, pqn-89, Y50E8A.11, cpna-2, F13H10.5, tsp-3, ippk-1, shn-1, lgc-1, ZK836.3, D1053.3, W09C2.8, Y65B4BR.1, W02F12.2, clh-3, F08B12.4, cest-34, F58E6.11, F22F4.9, cyp-13A5, T18D3.5,
C54E4.4, C51E3.10, Y7A5A.22, fipr-13, osta-3, W01D2.6, C44C10.9, F13D11.3, T05H4.15, ugt-61, gpa-1, dhs-2, Y45F10D.2, bus-19, srw-68, T10C6.15, K10H10.12, M88.3, ncx-9, fipr-8, glb-33, W03G1.5, hic-1, twk-11, M88.4,
T28B8.3, C50B8.6, sbp-1, pgp-13, ttn-1, aqp-1, W09G12.7, Y57G11B.2, best-15, idpb-1, C09G9.5, ZC116.1, let-522, ztf-2, ifc-2, F59B1.10, F14H12.3, W10C8.5, crim-1, glna-1, tsp-16, F35G2.3, F36F2.2, F26E4.7, axl-1,
mtcl-1, fipr-11, eya-1, Y9D1A.2, stdh-4, C44H9.5, ZK328.6, R10D12.7, ctsa-3.1, idpc-2, pudl-1, B0228.9, cyp-33C8, C46F4.3, idpp-1, F55G1.1, M110.10, F41C3.11, ceh-60, F22E12.3, F57F5.3, nhr-54, nhl-1, mam-8, nspg-5,
C05A9.2, srw-69, K12H6.12, bcmo-2, Y54G2A.48, nhr-179, Y70C5C.1, let-805, hum-7, atln-2, dao-6, dmd-8, W03F9.4, cal-3, C09F12.2, irld-8, K07G5.4, asah-2, hpo-26, Y110A7A.21, otpl-1, Y51H7BR.4, pho-4, inx-3, C01G10.15,
srlf-35, ZK328.10, cyp-13A12

Genes expressed here: WBPaper00005281 (12):
adt-1, hgap-2, R09A8.5, tag-250, clec-78, rpl-10L, nfm-1, nud-2, C48B6.2, dpy-22, gem-1, sdpn-1

Genes expressed here: WBPaper00006194 (4):
lst-1, madf-11, nhr-22, nucb-1

Genes expressed here: WBPaper00025129 (8):
- xbx-6 (Protein lifeguard 1-like)
- tag-120 (Transmembrane BAX inhibitor motif-containing protein 4)
- tag-123 (Transmembrane 9 superfamily member)
- lagr-1 (putative ceramide synthase lagr-1)
- chup-1 (Cholesterol uptake protein 1)
- sft-4 (Surfeit locus protein 4 homolog)
- mboa-6 (Lysophospholipid acyltransferase 5)
- zipt-17 (Zrt (ZRT), Irt- (IRT-) like Protein Transporter)

Genes expressed here: WBPaper00029109 (4):
- W06H8.6 (BHLH domain-containing protein)
- sup-37 (C2H2-type domain-containing protein)
- lsy-22 (STI1 domain-containing protein)
- T28B8.1 (PAX3-and PAX7-binding protein 1)

Genes expressed here: WBPaper00030839 (6):
- ppk-3 (1-phosphatidylinositol-3-phosphate 5-kinase)
- gpr-158 (G-protein coupled receptors family 3 profile domain-containing protein)
- C01G6.4 (RING-type domain-containing protein)
- F08G12.1 (Rab-like protein 6)
- lgc-46 (putative ligand-gated ion channel 46)
- nlp-15 (Neuropeptide-Like Protein)

Genes expressed here: WBPaper00031309 (6):
pfd-1, pfd-6, pfd-3, pfd-5, cct-7, cct-2

Genes expressed here: WBPaper00035910 (7):
nas-28, nas-19, nas-39, nas-7, nas-23, nas-1, nas-14

Genes expressed here: WBPaper00044287 (14):
- bicd-1 (Protein bicaudal D homolog)
- C33A11.2 (Aa_trans domain-containing protein)
- C41D11.3 (Cysteine/serine-rich nuclear protein N-terminal domain-containing protein)
- cyld-1 (ubiquitinyl hydrolase 1)
- F09G2.2 (Protein CNPPD1)
- fcho-1 (FCH domain only protein 2)
- K07F5.16 (J domain-containing protein)
- kin-14 (Tyrosine-protein kinase)
- nemp-1 (Nuclear envelope integral membrane protein)
- nkb-1 (Sodium/potassium-transporting ATPase subunit beta-1)
- pash-1 (DRBM domain-containing protein)
- smim-14 (Small integral membrane protein 14)
- spsb-1 (B30.2/SPRY domain-containing protein;SPRY domain-containing SOCS box protein 1;SPRY domain-containing SOCS box protein 4)
- Y105E8A.14 (E3 ubiquitin-protein ligase)

Genes expressed here: WBPaper00045960 (4):
- abu-5 (Activated in Blocked Unfolded protein response)
- abu-6 (Activated in Blocked Unfolded protein response)
- pqn-57 (Prion-like-(Q/N-rich)-domain-bearing protein)
- abu-15 (Activated in Blocked Unfolded protein response)

Genes expressed here: enriched, WBPaper00037950 (536):
abt-4, acdh-1, acds-10, acl-8, acox-3, acr-25, acs-14, act-5, add-2, adk-1, air-1, alh-1, aman-1, ani-2, apy-1, argn-1, arrd-2, arrd-7, arrd-9, asfl-1, asns-2, asp-1, asp-13, asp-2, asp-3,
asp-5, asp-6, atg-10, atz-1, B0272.4, B0281.5, B0304.2, B0416.4, B0507.3, bcf-1, btb-6, C01G12.3, C01G8.1, C02E7.6, C05D2.8, C05G5.7, C08E8.1, C10A4.3, C10C5.5, C14A4.6, C14B1.2, C14C11.7, C14C6.5, C16B8.3, C16C4.17,
C17E7.4, C17F4.7, C17H12.8, C24D10.5, C26F1.1, C29F3.7, C29F7.2, C30F12.4, C31G12.1, C31H2.4, C33G3.4, C33H5.13, C34H4.1, C35E7.5, C38D9.2, C40A11.4, C41G7.8, C42C1.8, C42D4.13, C42D8.1, C44F1.1, C44H9.7, C45B2.2, C46G7.1, C46H11.2,
C47F8.7, C49A9.6, C50F4.1, C52B11.5, C52D10.3, C53C11.5, C54D10.13, cah-4, cbd-1, cdc-25.3, cdc-7, cdf-2, ceh-40, cest-25, cey-2, cey-3, cht-4, chtb-2, cids-1, clc-1, clc-14, clc-15, clc-19, clc-20, clec-17,
clec-196, clec-230, clec-266, clec-4, clec-50, clec-63, clec-65, clec-84, clec-85, clec-87, clec-88, clsp-1, cnc-1, col-104, col-106, col-165, col-97, cpg-1, cpg-2, cpg-24, cpg-3, cpr-6, cpt-4, cpz-1, cpz-2,
cTel55X.1, cth-1, ctl-2, ctsa-1.2, cyb-2.1, cyb-2.2, cye-1, cyn-6, cyp-13B1, cyp-32B1, D1022.4, D1086.19, daf-22, daz-1, dct-11, dct-16, dct-17, dct-18, dhs-14, dhs-28, dod-19, dod-23, dod-3, dom-3, dpy-5,
drr-1, dsc-4, dsl-2, dsl-3, dut-1, dvc-1, E01G6.1, ech-1.1, ech-8, ect-2, EEED8.2, EEED8.3, egg-2, egg-4, elt-2, elt-7, end-1, era-1, ets-9, exc-14, F01D4.5, F02H6.2, F02H6.3, F07C3.9, F08F1.3,
F09C6.11, F12E12.1, F13B6.3, F13H8.1, F14B8.5, F14B8.6, F14H3.4, F14H3.5, F14H3.6, F15A4.10, F16B4.4, F16H6.8, F18A1.7, F18E3.13, F19B2.5, F19C6.5, F22E5.20, F25B4.8, F26F12.4, F27B3.8, F28F5.4, F29C6.1, F31E8.4, F32A5.8, F32D8.7,
F35E12.6, F36H5.4, F37C4.6, F39G3.5, F40D4.13, F40G12.11, F42A9.8, F42G2.2, F43G6.7, F44A2.5, F46E10.2, F46G10.1, F46H6.5, F48D6.4, F53A9.6, F53A9.8, F54C9.3, F54D10.7, F54D5.3, F55A11.8, F55B11.4, F55C9.5, F56B6.6, F58A6.1, F59B1.2,
fard-1, fat-5, fat-6, fbxa-135, fbxa-215, fbxb-104, fbxb-20, fbxb-41, fbxb-91, fbxc-28, fbxc-34, fbxc-44, fbxc-50, feh-1, fipr-17, fmo-1, folt-2, fubl-4, gana-1, gba-1, gbh-1, gcna-1, gcp-2.1, gcsh-1, ges-1,
gex-5, gld-3, gldc-1, gln-3, gmn-1, grd-10, grsp-3, gst-22, gst-6, gtnt-42, gyg-2, H01G02.1, H06I04.3, H10E21.1, H20E11.1, H34I24.2, hcp-2, hcp-4, hex-2, him-3, his-74, hmg-3, hmg-6, hpo-34, hpo-6,
hrg-1, hrg-11.2, hrg-11.3, hrg-7, hyl-1, idh-2, idpb-3, idpc-1, idpc-4, ifb-2, ifd-1, ifd-2, ifo-1, ifp-1, ilys-5, ima-1, inx-15, inx-16, inx-17, irg-7, irg-8, K01G12.3, K03B8.6, K04A8.1, K08D8.1,
K08D8.6, K08F4.3, K10H10.4, K11H12.4, K12H4.7, kbp-1, kbp-3, kbp-4, kola-1, kola-2, kola-3, kola-4, lab-1, lact-4, lbp-3, lbp-6, lbp-7, lec-10, lipl-5, lonp-2, lpd-2, lro-1, lsy-27, lys-1, lys-2,
M02H5.8, maa-1, maoc-1, math-3, meg-3, mex-5, mex-6, mfsd-11, mina-1, mrp-3, mrp-4, mxl-3, nasp-2, ndc-80, nep-22, nhr-121, nhr-212, nhr-68, nhx-2, nkcc-1, nlp-28, nlp-29, nlp-31, nlp-34, nlt-1,
noca-1, npa-1, nspg-13, nspg-14, nspg-6, nspg-7.1, nuc-1, odd-2, oma-2, orc-5, pals-19, pals-32, perm-4, pes-10, pgp-2, pgph-2, pgrn-1, php-3, plpr-1, poml-2, pot-2, ppt-1, pqm-1, prmt-6, prx-13,
prx-14, prx-3, psf-1, pud-3, pud-4, puf-11, puf-5, R04D3.3, R04D3.4, R05H5.3, R07B7.10, R07E3.1, R09F10.1, R09H10.3, R10H10.3, R11F4.1, R12A1.3, R12E2.15, rbm-3.1, rec-8, rif-1.1, rme-2, rnst-2, rotr-1, sams-5,
scav-6, scl-2, sdz-14, sdz-16, sec-61.B, semo-1, sip-1, skr-10, skr-13, skr-14, skr-9, smd-1, spn-4, spp-14, spp-17, spp-18, spp-23, spp-3, spp-31, spp-4, spp-5, srdf-2.2, srfb-1, srlf-7, sto-3,
swah-1, syp-4, szy-4, T01D3.6, T02C5.1, T04D3.8, T05B4.13, T05B9.1, T07D3.4, T09A5.15, T10B11.5, T11F8.1, T12G3.4, T12G3.6, T16G12.8, T21C9.13, T21H3.1, T22D1.5, T24C12.3, T24D3.2, T25E4.1, T26H5.9, T28C6.10, tag-343, tag-96,
tba-7, trcs-1, tsp-2, ttm-5, ttr-37, ttr-46, ttr-50, ugt-23, ugt-4, ugt-49, ugt-51, ugt-53, ule-4, ung-1, uri-1, vet-2, vet-6, viro-2, vit-1, vit-2, vit-3, vit-4, vit-5, vit-6, W01A11.1,
W04E12.2, W04E12.9, W05F2.3, W10G11.19, wago-1, wht-2, xdh-1, xnd-1, Y102A11A.2, Y105C5B.9, Y106G6D.2, Y106G6H.16, Y119D3B.21, Y26D4A.21, Y32F6A.4, Y32F6B.1, Y37D8A.16, Y39E4B.5, Y39G8B.9, Y40C7B.4, Y43F8C.13, Y47G6A.25, Y47G6A.5, Y47H10A.2, Y47H9C.1,
Y51F10.7, Y51H4A.8, Y52E8A.2, Y54F10AM.8, Y54G2A.12, Y54G2A.52, Y56A3A.6, Y5H2B.3, Y62E10A.19, Y65A5A.1, Y65A5A.2, Y66D12A.13, Y69A2AL.2, Y69A2AR.24, Y71A12B.11, Y75B8A.18, Y7A5A.2, Y87G2A.2, Y9C9A.8, ZC155.4, ZC373.5, zif-1, zip-12, ZK1010.8, ZK1053.4,
ZK1307.8, ZK1320.2, ZK1320.3, ZK180.5, ZK262.8, ZK550.6, ZK616.5, ZK849.6, ZK896.5, ZK973.1, ztf-15

Genes expressed here: enriched, WBPaper00037950; WBPaper00065841 (44):
asns-1 C01G10.17 C06C3.7 C07E3.3 C30G4.4 cdd-1 cest-12 clik-2 dhs-20 dlc-5 elo-6 F18G5.6 F22H10.2 F23H12.3 F35C11.5 F53A9.7 fbxa-44 ftn-2 gst-20 hex-5 hsp-12.2 icl-1 ifas-2 inx-6 K11H12.5
lec-7 lgmn-1 lin-3 mtl-1 myo-1 myo-5 nhr-7 nspb-12 pqn-94 psa-3 R09F10.8 srlf-12 srlf-19 T03F1.11 T20B5.2 tnt-4 ttr-21 ttr-23 W04B5.3

Genes expressed here: enriched, WBPaper00037950; WBPaper00051245; WBPaper00065841 (8):
myo-6, oig-3, tnc-2, F13C5.5, kin-36, Y87G2A.19, R02C2.7, W10C8.4

Genes expressed here: enriched, WBPaper00051245; WBPaper00065841 (5):
- anmt-2 (Nicotinamide N-methyltransferase)
- clik-3 (CaLponIn-liKe proteins)
- pgp-14 (P-glycoprotein 14)
- cpn-4 (Calponin-homology (CH) domain-containing protein)
- gst-15 (glutathione transferase)

Genes expressed here: enriched, WBPaper00051245 (5):
C09B8.3, C25G6.3, F59D12.2, itm-2, Y34B4A.4

Identifier: WBbt:0005451
Parent terms: is a pharyngeal cell; is a alimentary muscle
Child terms with annotated genes: pm7 (640); pm6 (613); pm5 (336); pm4 (595); pm3 (595); pm2 (579); pm1 (469); pm8 (517); pm1 precursor (1); pm2 precursor (2); pm3 precursor (1); pm4 precursor (1); pm5 precursor (1)
